Organism: Homo sapiens
Source: Harmonizome dataset NURSA Protein-Protein Interactions
Set type: interacting protein
Association: protein-protein associations by co-occurrence of proteins in complexes recovered using IP-MS
Measurement: protein complex by immuno-precipitation followed by mass spectrometry

Genes (2):
GTF3C5, NEXN

Gene list: GTF3C3
general transcription factor IIIC, polypeptide 3, 102kDa. The protein encoded by this gene is part of the TFIIIC2 complex, which binds to the promoters of small nuclear and cytoplasmic RNA genes in order to recruit RNA polymerase III. The TFIIIC2 complex is composed of six subunits. Two transcript variants encoding different isoforms have been found for this gene. [provided by RefSeq, Oct 2011] (NCBI Entrez Gene Database, 9330)
Link: http://www.ncbi.nlm.nih.gov/gene/9330
